# Mouse Motor Cortex-cluster-Sncg+ GABAergic Neuron

Organism: Mus musculus
Source: Enrichr library Azimuth 2023
Set type: marker genes of a cell type
Resource: https://azimuth.hubmapconsortium.org/

Genes (9):
- Adarb2 (adenosine deaminase, RNA-specific, B2)
- Adra1b (adrenergic receptor, alpha 1b)
- Cacna1a (calcium channel, voltage-dependent, P/Q type, alpha 1A subunit)
- Cntn4 (contactin 4)
- Crh (corticotropin releasing hormone)
- Limch1 (LIM and calponin homology domains 1)
- Sncg (synuclein, gamma)
- Sorcs1 (sortilin-related VPS10 domain containing receptor 1)
- Synpr (synaptoporin)
